Organism: Gallus gallus
Source: Gene Ontology annotations
Aspect: cellular component
Evidence codes: IEA electronic annotation

Genes annotated directly (1):
- HPS4 (HPS4, biogenesis of lysosomal organelles complex 3 subunit 2): located in, IEA

Further genes annotated to more specific terms (2):
ITPR1, LAMP2

GO term: platelet dense granule
Electron-dense granule occurring in blood platelets that stores and secretes adenosine nucleotides and serotonin. They contain a highly condensed core consisting of serotonin, histamine, calcium, magnesium, ATP, ADP, pyrophosphate and membrane lysosomal proteins.
Identifier: GO:0042827
Synonyms: bull's eye body; platelet dense body
Parent terms: is a secretory granule
Child terms with annotated genes: platelet dense granule membrane (2)
